Organism: Homo sapiens
Source: Enrichr library PFOCR Pathways 2023
Set type: genes read from a pathway figure of a published paper
Resource: https://pfocr.wikipathways.org/

Genes (11):
- ATG101 (autophagy related 101)
- ATG12 (autophagy related 12)
- ATG14 (autophagy related 14)
- ATG5 (autophagy related 5)
- BECN1 (beclin 1)
- FOXO3 (forkhead box O3)
- MTOR (mechanistic target of rapamycin kinase)
- PAK1 (p21 (RAC1) activated kinase 1)
- PIK3C3 (phosphatidylinositol 3-kinase catalytic subunit type 3)
- SQSTM1 (sequestosome 1)
- ULK1 (unc-51 like autophagy activating kinase 1)

Gene set: PMC7449905 F7
Study: PMC7449905
